Organism: Saccharomyces cerevisiae
Source: YeastCyc, ConsensusPathDB

Genes (8):
- RIB1 (GTP cyclohydrolase II)
- RIB2 (bifunctional DRAP deaminase/tRNA pseudouridine synthase RIB2)
- RIB7 (2,5-diamino-6-(ribosylamino)-4(3H)-pyrimidinone 5'-phosphate reductase)
- FAD1 (FMN adenylyltransferase)
- FMN1 (riboflavin kinase)
- RIB4 (lumazine synthase RIB4)
- RIB3 (3,4-dihydroxy-2-butanone-4-phosphate synthase RIB3)
- RIB5 (riboflavin synthase)

Pathway: flavin biosynthesis III (fungi)
